Kinase: CDK4/Cdk4
Species: Mus musculus
Database: PTMsigDB
Category: kinase substrate sites curated by PhosphoSitePlus

Substrates and sites (5):
- Atoh1 (atonal bHLH transcription factor 1): S309
- Cebpa (CCAAT/enhancer binding protein alpha): S193
- Irs2 (insulin receptor substrate 2): S388
- P25976: S484
- Rb1 (RB transcriptional corepressor 1): T819; S804; S243; T246; S800
